Organism: Homo sapiens
Source: Enrichr library Jensen COMPARTMENTS
Set type: proteins located in a subcellular compartment
Resource: http://compartments.jensenlab.org/

Genes (52):
RAB11FIP3 TUBGCP2 FSD1 RAB11A SEPTIN12 ANLN TUBGCP4 PITPNM1 PPP1CC ZFYVE19 SVIL STAMBP TUBGCP5 RHOA PSTPIP1 RAB21 ARF6 OR2A4 RHOC ECT2 HMCN2 PKN1 ITGB1 PLCD3 RALA
SEPTIN6 RHOB MZT1 MASTL RACGAP1 LIMA1 NDE1 MYH9 MEN1 MYH10 PLEKHG6 PLK4 NF2 MYLK WDR73 SSH1 RDX SEPTIN2 CEP55 TUBGCP3 SEPTIN7 MAEA DCTN3 RAB11FIP4 HMCN1
SPIRE2 TUBGCP6

Gene list: Cell division site
